# proteasome assembly

Organism: Caenorhabditis elegans
Source: Gene Ontology annotations
Aspect: biological process
Evidence codes: IBA biological aspect of ancestor; IDA direct assay; IEA electronic annotation; ISS sequence or structural similarity

The aggregation, arrangement and bonding together of a mature, active proteasome complex.

Genes annotated directly (6):
- dss-1 (putative 26S proteasome complex subunit dss-1): involved in, IEA
- ecps-1 (Proteasome component Ecm29 N-terminal domain-containing protein): involved in, IEA
- F35G12.12 (26S proteasome non-ATPase regulatory subunit 5): involved in, IEA
- rpn-13 (Proteasomal ubiquitin receptor ADRM1 homolog): involved in, ISS
- rpn-6.1 (putative 26S proteasome regulatory subunit rpn-6.1): involved in, IDA PMID:22922647
- Y57E12AL.6 (uncharacterized protein): involved in, IBA

Further genes annotated to more specific terms (1):
psmd-9

Identifier: GO:0043248
Synonyms: proteasome complex assembly; proteasome maturation
Parent terms: is a protein-containing complex assembly
Child terms with annotated genes: proteasome regulatory particle assembly (1)
